EPN1 (Homo sapiens): relations recorded in curated interaction databases

EPN1 interacts with AHCY (IntAct) [PMID 28877994]; AMPH (HPRD) [PMID 17762867]; AP1B1 (BioGRID) [PMID 12538641]; AP1M2 (BioGRID) [PMID 16574660]; AP2A1 (BioGRID/HPRD) [PMID 9723620, 10764745, 12775724, 35831314]; AP2A2 (BioGRID/HPRD) [PMID 9723620, 12057195]; AP2B1 (BioGRID) [PMID 22863883, 34079125]; AP2M1 (IntAct/BioGRID/HPRD) [PMID 17762867, 26186194, 28514442, 33961781]; ARRDC1 (IntAct/BioGRID) [PMID 26186194, 28514442, 33961781]; B3GAT1 (BioGRID) [PMID 34079125]; BAG2 (BioGRID) [PMID 33961781]; BCAR1 (IntAct/BioGRID) [PMID 22863883, 28007913]; BIN1 (HPRD) [PMID 17762867]; C10orf88 (BioGRID) [PMID 33961781]; CCDC6 (BioGRID) [PMID 32062451]; CCNB1 (BioGRID/HPRD) [PMID 12775724, 35831314]; CDK1 (BioGRID/HPRD) [PMID 10764745, 12775724]; CEP126 (IntAct/BioGRID/HPRD) [PMID 16169070]; CFTR (IntAct) [PMID 36012204]; CLTA (BioGRID) [PMID 34079125, 35271311]; CLTB (BioGRID) [PMID 34079125]; CLTC (IntAct/BioGRID/HPRD) [PMID 10692452, 26496610]; CRMP1 (IntAct/BioGRID/HPRD) [PMID 16169070]; CSNK2A2 (BioGRID) [PMID 35271311]; CTTN (IntAct) [PMID 28877994].
EPN1 interacts with CXCR4 (BioGRID) [PMID 33961781]; DAZAP2 (IntAct/BioGRID) [PMID 25416956, 32296183]; DENND1A (HPRD) [PMID 17762867]; DLL1 (BioGRID) [PMID 22658936]; DVL2 (BioGRID) [PMID 25871009]; EGFR (BioGRID) [PMID 15701692, 19054389, 21226813]; EHD1 (BioGRID) [PMID 21115825]; EHD2 (BioGRID) [PMID 21115825]; ENTREP1 (IntAct) [PMID 34927784]; ENTREP3 (BioGRID) [PMID 33961781]; EPN3 (IntAct/BioGRID) [PMID 21115825, 26186194, 28514442, 33961781]; EPS15 (IntAct/BioGRID/HPRD) [PMID 9723620, 15809337, 16429130, 17762867, 18200045, 18375383 and 2 more]; EPS15L1 (BioGRID/HPRD) [PMID 9723620]; ERBB3 (BioGRID) [PMID 26975582]; ESR1 (IntAct/BioGRID) [PMID 31527615]; FBXO25 (BioGRID) [PMID 23940030]; FGFR1 (IntAct/BioGRID) [PMID 35384245]; FLT4 (BioGRID) [PMID 25314967]; FLVCR2 (IntAct/BioGRID) [PMID 28514442, 33961781]; FN1 (IntAct/BioGRID) [PMID 19738201]; FPR1 (BioGRID) [PMID 33961781]; FZD7 (BioGRID) [PMID 25871009]; FZD8 (BioGRID) [PMID 25871009]; GAS2L1 (IntAct/BioGRID) [PMID 26186194, 28514442, 33961781]; GTF3A (BioGRID) [PMID 12775724].
EPN1 interacts with GTSE1 (IntAct/BioGRID) [PMID 26496610]; H1-10 (BioGRID) [PMID 35271311]; H2AC18 (BioGRID) [PMID 35271311]; H2AC19 (BioGRID) [PMID 35271311]; H2AZ1 (BioGRID) [PMID 35271311]; H2BC5 (BioGRID) [PMID 35271311]; H4C1 (BioGRID) [PMID 35271311]; H4C11 (BioGRID) [PMID 35271311]; H4C12 (BioGRID) [PMID 35271311]; H4C13 (BioGRID) [PMID 35271311]; H4C14 (BioGRID) [PMID 35271311]; H4C15 (BioGRID) [PMID 35271311]; H4C16 (BioGRID) [PMID 35271311]; H4C2 (BioGRID) [PMID 35271311]; H4C3 (BioGRID) [PMID 35271311]; H4C4 (BioGRID) [PMID 35271311]; H4C5 (BioGRID) [PMID 35271311]; H4C6 (BioGRID) [PMID 35271311]; H4C8 (BioGRID) [PMID 35271311]; H4C9 (BioGRID) [PMID 35271311]; HIP1R (BioGRID) [PMID 29362354]; HSPA1A (BioGRID) [PMID 33961781]; HSPA1B (BioGRID) [PMID 33961781]; HSPA7 (BioGRID) [PMID 33961781]; IFITM1 (BioGRID) [PMID 34709727].
EPN1 interacts with IFITM3 (BioGRID) [PMID 34709727]; IRS2 (BioGRID) [PMID 25879670]; ITCH (IntAct) [PMID 34927784]; ITGA4 (BioGRID) [PMID 22623428]; KDELR2 (BioGRID) [PMID 33961781]; KDR (BioGRID) [PMID 23187125]; KIF20A (BioGRID) [PMID 33961781]; KRAS (BioGRID) [PMID 34079125]; LAMP1 (BioGRID) [PMID 35271311]; LAMP3 (BioGRID) [PMID 34079125]; LAMTOR1 (BioGRID) [PMID 34079125]; LAPTM5 (IntAct/BioGRID/HPRD) [PMID 15231748]; LDLRAD4 (IntAct/BioGRID) [PMID 26186194, 28514442, 33961781]; LITAF (IntAct/BioGRID) [PMID 32296183]; LRP6 (BioGRID) [PMID 25871009]; MAB21L2 (IntAct/BioGRID) [PMID 30833792]; MAP3K1 (BioGRID) [PMID 25260751]; MAP4 (BioGRID) [PMID 35271311]; MED31 (IntAct/BioGRID/HPRD) [PMID 16169070]; MOV10 (BioGRID) [PMID 22658674]; NAPA (IntAct) [PMID 28877994]; NAPG (IntAct) [PMID 28877994]; NECAP1 (HPRD) [PMID 17762867]; NOTCH1 (BioGRID) [PMID 20573067]; NTRK1 (BioGRID) [PMID 25921289].
EPN1 interacts with NUMB (HPRD) [PMID 12775724]; NXF1 (BioGRID) [PMID 22658674]; OCLN (BioGRID) [PMID 19478092]; PARP1 (BioGRID) [PMID 35271311]; PCM1 (BioGRID) [PMID 32062451]; PHGDH (IntAct/BioGRID) [PMID 25036637, 28877994, 33961781, 35271311]; PICALM (IntAct) [PMID 31413325]; PIK3R1 (BioGRID) [PMID 24113870]; PLEKHA7 (IntAct) [PMID 28877994]; PLEKHB2 (IntAct/BioGRID) [PMID 25416956]; PLPPR2 (IntAct/BioGRID) [PMID 26186194, 28514442, 33961781]; PTPN12 (BioGRID) [PMID 22863883]; RAB33B (BioGRID) [PMID 33961781]; RALBP1 (BioGRID/HPRD) [PMID 12775724, 20709745]; REPS2 (IntAct/BioGRID/HPRD) [PMID 9422736, 10557078, 10764745, 12775724, 15809337]; RET (BioGRID) [PMID 32062451]; RHOB (BioGRID) [PMID 34079125]; RNF11 (IntAct/BioGRID/HPRD) [PMID 15231748]; RPN1 (IntAct) [PMID 28877994]; RPRD1B (IntAct) [PMID 28877994]; RPS27A (BioGRID) [PMID 35271311]; RPSA (IntAct) [PMID 28877994]; RRBP1 (IntAct) [PMID 28877994]; RSPRY1 (IntAct) [PMID 28877994]; RYBP (IntAct) [PMID 34316702].
EPN1 interacts with S100A6 (BioGRID) [PMID 33961781]; SAFB (IntAct) [PMID 28877994]; SART1 (BioGRID) [PMID 35271311]; SCNN1A (BioGRID) [PMID 16574660]; SCNN1B (BioGRID) [PMID 16574660]; SCNN1G (BioGRID) [PMID 16574660]; SDC4 (IntAct) [PMID 28877994]; SEC13 (IntAct) [PMID 28877994]; SEC23A (IntAct) [PMID 28877994]; SEC23B (IntAct) [PMID 28877994]; SEC24C (IntAct) [PMID 28877994]; SEH1L (IntAct) [PMID 28877994]; SEMA7A (IntAct) [PMID 28877994]; SEPHS1 (IntAct) [PMID 28877994]; SEPTIN2 (IntAct) [PMID 28877994]; SEPTIN7 (IntAct) [PMID 28877994]; SERPINH1 (IntAct) [PMID 28877994]; SET (IntAct) [PMID 28877994]; SETD1A (IntAct) [PMID 28877994]; SF1 (IntAct) [PMID 28877994]; SFPQ (IntAct) [PMID 28877994]; SGF29 (IntAct) [PMID 28877994]; SGTA (IntAct) [PMID 28877994]; SH3GL1 (IntAct) [PMID 28877994]; SH3KBP1 (IntAct) [PMID 28877994].
EPN1 interacts with SHKBP1 (IntAct) [PMID 28877994]; SIPA1L3 (IntAct) [PMID 28877994]; SLBP (IntAct) [PMID 28877994]; SLC25A12 (BioGRID) [PMID 33961781]; SLC25A41 (IntAct/BioGRID) [PMID 26186194, 28514442, 33961781]; SLC2A14 (IntAct/BioGRID) [PMID 28514442, 33961781]; SLC6A3 (BioGRID) [PMID 16885233]; SMAD5 (BioGRID) [PMID 22939629]; SMN1 (IntAct) [PMID 28877994]; SMN2 (IntAct) [PMID 28877994]; SMTN (IntAct) [PMID 28877994]; SMURF1 (BioGRID) [PMID 20804422]; SNAP91 (HPRD) [PMID 17762867]; SNRNP70 (IntAct) [PMID 28877994]; SNW1 (IntAct) [PMID 28877994]; SNX9 (IntAct) [PMID 28877994]; SORBS1 (IntAct) [PMID 28877994]; SORBS2 (IntAct) [PMID 28877994]; SPINT1 (IntAct) [PMID 28877994]; SPTAN1 (IntAct) [PMID 28877994]; SPTBN1 (IntAct) [PMID 28877994]; SQSTM1 (IntAct) [PMID 28877994]; SRC (IntAct) [PMID 28877994]; SRRM2 (IntAct) [PMID 28877994]; SRRT (IntAct) [PMID 28877994].
EPN1 interacts with SSR1 (IntAct) [PMID 28877994]; STOML2 (IntAct) [PMID 28877994]; STON2 (IntAct) [PMID 28877994]; SYNJ1 (HPRD) [PMID 17762867]; TADA2B (IntAct/BioGRID) [PMID 26186194, 28514442, 33961781]; TECR (BioGRID) [PMID 33961781]; TFAP2A (BioGRID) [PMID 15809337, 16497222]; TFRC (BioGRID) [PMID 34709727]; TGOLN2 (IntAct/BioGRID) [PMID 29568061]; TMEM17 (IntAct/BioGRID) [PMID 26638075]; TMEM45B (BioGRID) [PMID 33961781]; TRIM67 (BioGRID) [PMID 36215168]; UBA1 (IntAct) [PMID 25260751]; UBC (BioGRID) [PMID 16497222, 19285159, 23314748, 28190767, 31699778]; UBE2N (IntAct) [PMID 25260751]; UBE2V1 (IntAct) [PMID 25260751]; UBQLN2 (BioGRID) [PMID 18199683, 33277362]; VCAM1 (IntAct/BioGRID) [PMID 19738201, 22623428]; WNK3 (IntAct/BioGRID) [PMID 32707033]; XPO1 (BioGRID) [PMID 26673895]; ZBTB16 (HPRD) [PMID 10791968].
EPN1 is in a complex with AP2A1 (CORUM) [PMID 12775724]; CCNB1 (CORUM) [PMID 12775724]; NUMB (CORUM) [PMID 12775724]; RALBP1 (CORUM) [PMID 12775724].